# FCE 28073

Organism: Homo sapiens
Source: Probes & Drugs

Targets (6):
- SIGMAR1 (sigma receptor chaperone 1): biochemical pActivity 6.55
- MAOA (monoamine oxidase A): biochemical pActivity 4.38
- SCN2A (sodium voltage-gated channel alpha subunit 2): biochemical pActivity 5.07
- SCN3A (sodium voltage-gated channel alpha subunit 3): biochemical pActivity 5.07
- SCN1A (sodium voltage-gated channel alpha subunit 1): biochemical pActivity 5.07
- MAOB (monoamine oxidase B): biochemical pActivity 6.35
